Organism: Dictyostelium discoideum
Source: Gene Ontology annotations
Aspect: biological process
Evidence codes: IBA biological aspect of ancestor

Genes annotated directly (1):
- rpb1 (RNA polymerase II core subunit): involved in, IBA

GO term: mRNA transcription by RNA polymerase II
The cellular synthesis of messenger RNA (mRNA) from a DNA template by RNA polymerase II, originating at an RNA polymerase II promoter.
Identifier: GO:0042789
Synonyms: mRNA transcription from Pol II promoter; mRNA transcription from RNA polymerase II promoter
Parent terms: is a transcription by RNA polymerase II; is a mRNA transcription
